fungiform papillae
Mus musculus, Alliance of Genome Resources curated wild-type expression

Identifier: EMAPA:18272
Parent terms: is a tongue papillae; part of tongue epithelium
Aspect: anatomical structure

Genes expressed here (32):
- Avil (advillin): (TS27, knock-in reporter) PMID:18160648
- Bcl11b (B cell leukemia/lymphoma 11B): (TS22, immunohistochemistry) PMID:27287879; (TS28, immunohistochemistry) PMID:27287879; 2 more
- Bmp4 (bone morphogenetic protein 4): (TS24, knock-in reporter) PMID:12648489
- Ctnnb1 (catenin beta 1): (TS27, immunohistochemistry) PMID:17015430
- Efnb1 (ephrin B1): (TS22, immunohistochemistry) PMID:27035151
- Efnb2 (ephrin B2): (TS23, immunohistochemistry) PMID:27035151; (TS23, knock-in reporter) PMID:27035151; 4 more
- Gap43 (growth associated protein 43): (TS27, immunohistochemistry) PMID:20109530; (TS23, immunohistochemistry) PMID:20109530
- Grhl3 (grainyhead like transcription factor 3): (TS22, RNA in situ) PMID:27586853
- Hes6 (hairy and enhancer of split 6): (TS26, RNA in situ) PMID:21322090
- Homer1 (homer scaffolding protein 1): (TS27, immunohistochemistry) PMID:32070057; (TS27, RNA in situ) PMID:32070057
- Homer2 (homer scaffolding protein 2): (TS22, immunohistochemistry) PMID:32070057
- Krt14 (keratin 14): (TS28, immunohistochemistry) PMID:19038788; (TS28, immunohistochemistry) PMID:27287879; 1 more
- Krt5 (keratin 5): (TS28, immunohistochemistry) PMID:19038788
- Krt8 (keratin 8): (TS26, immunohistochemistry) PMID:12541313; (TS25, immunohistochemistry) PMID:12541313; 11 more
- Map2k1 (mitogen-activated protein kinase kinase 1): (TS24, immunohistochemistry) PMID:18203667
- Map2k2 (mitogen-activated protein kinase kinase 2): (TS24, immunohistochemistry) PMID:18203667
- Mapk1 (mitogen-activated protein kinase 1): (TS24, immunohistochemistry) PMID:18203667
- Mapk3 (mitogen-activated protein kinase 3): (TS24, immunohistochemistry) PMID:18203667
- Mirc35hg (microRNA cluster 35, host gene): (TS28, knock-in reporter) PMID:23341629
- Ndrg2 (N-myc downstream regulated gene 2): (TS28, immunohistochemistry) PMID:16520977
- Pik3r1 (phosphoinositide-3-kinase regulatory subunit 1): (TS24, immunohistochemistry) PMID:18203667
- Prox1 (prospero homeobox 1): (TS28, RNA in situ) PMID:18465790
- Ptch1 (patched 1): (TS24, RNA in situ) PMID:10096602; (TS22, RNA in situ) PMID:10096602; 1 more
- Scube3 (signal peptide, CUB domain, EGF-like 3): (TS22, knock-in reporter) PMID:20957652
- Shh (sonic hedgehog signaling molecule): (TS22, immunohistochemistry) PMID:22024319; (TS24, RNA in situ) PMID:10096602; 4 more
- Six4 (sine oculis-related homeobox 4): (TS22, RNA in situ) PMID:21978088; (TS24, RNA in situ) PMID:21978088
- Sox10 (SRY (sex determining region Y)-box 10): (TS27, RNA in situ) PMID:32098606; (TS28, RNA in situ) PMID:32098606
- Sox2 (SRY (sex determining region Y)-box 2): (TS22, knock-in reporter) PMID:17015430; (TS22, immunohistochemistry) PMID:21978088; 11 more
- Tas2r131 (taste receptor, type 2, member 131): (TS28, RT-PCR) PMID:26377344
- Trp63 (transformation related protein 63): (TS28, immunohistochemistry) PMID:19038788; (TS24, immunohistochemistry) PMID:19038788; 1 more
- Tubb3 (tubulin, beta 3 class III): (TS28, immunohistochemistry) PMID:25256039; (TS23, immunohistochemistry) PMID:37181748; 3 more
- Uchl1 (ubiquitin carboxy-terminal hydrolase L1): (TS22, immunohistochemistry) PMID:21978088; (TS23, immunohistochemistry) PMID:10096602; 2 more
